# hydronephrosis

Organism: Homo sapiens
Source: Harmonizome dataset DISEASES Text-mining Gene-Disease Association Evidence Scores
Set type: disease
Association: gene-disease associations from automated text-mining of biomedical literature
Measurement: association by text-mining

Genes (209):
AHR, TBX18, PLEKHF1, TSHZ3, REN, LIPK, ZNF135, UPK3A, PTER, AQP2, GZF1, SERPINB3, HOXB7, UPK1B, ACD, AQP1, ZCCHC14, MKKS, AGTR2, LHX1, SALL2, UPK1A, SCAND3, TGFB1, HSPA4L,
PAX2, WNT9B, HCN3, KCNJ1, STING1, LZTS2, AQP3, CYP1A1, AGT, MYOCD, KLK3, APBB1, FARSA, GGCX, CRIM1, BMP4, B2M, WNT7B, AVP, DLG1, NOCT, CRP, UPK2, CHRM3, GRHL3,
G6PC3, AS3MT, SLCO6A1, PCLAF, ID2, GLI3, TOMM34, NSD1, EYA1, SIX2, KRT7, EPHB3, KLHL27, SHC4, ENO2, KAT6B, SLC14A2, CYS1, SPP1, ALPG, ALPP, ALPL, CNDP2, FBXL20, SHH,
ELP4, LEFTY1, ST7, SLC12A3, STX3, CNOT8, ALB, SYP, CDC5L, TRPC6, PTGES, ROR2, GNRH1, KCNIP4, USF2, BEST3, APOL1, LRIG2, SLC12A1, CYREN, CYP1B1, MCM8, SIX1, ROBO2, KNG1,
CASK, ATP6AP2, LTBP4, TRPM5, CISD2, LAMA5, TCF21, PCBD1, RNF43, VAMP8, HIRA, CYP4B1, NAGS, PHLDA1, CDH6, IGF2BP3, WWTR1, PLA2G4A, PTGS2, BHLHE41, HIVEP3, ACE, TCEA1, EPHA4, HOXA13,
GFRA1, LCN2, STX4, IFNA21, SLC34A1, AMD1, SKP1, COL4A3, AGTR1, F3, IFNA17, MEA1, PLOD2, FGF19, PTPRC, DPAGT1, KRT20, FOXF1, POU2AF1, CD1C, MRPL58, EPHA7, PRRC2A, APRT, UST,
HPSE2, AVPR2, RAMP2, FOXN1, CDH1, LIG3, TMEM51, TNFSF15, CD3E, CHGA, NR3C1, HNF1B, FDX1, AP1M2, NEK8, CAPNS1, KLF5, NCAM1, TALDO1, TFCP2, ELF3, S100A4, SLC7A9, CLU, IRX2-DT,
MAP9, IGLV3-9, PPARGC1B, PAX5, EN1, AP2M1, CCL2, TIMP1, CHGB, SCG5, TBXAS1, ARNT, PPT1, TYROBP, VKORC1, SOX9, AFP, GAPDH, SIX5, PSAP, TP53, HOXD13, CYCS, CD79A, FZD1,
CST3, SMUG1, RPIA, TRPV6, PIDD1, DLL1, PGR, CNN1, HSPA1B
